# colon carcinoma in situ

Organism: Homo sapiens
Source: Harmonizome dataset DISEASES Text-mining Gene-Disease Association Evidence Scores
Set type: disease
Association: gene-disease associations from automated text-mining of biomedical literature
Measurement: association by text-mining

Genes (12):
RBPMS ITGA1 ICAM2 ICAM3 SELPLG ITGA5 CD99 ITGA2 CD40LG NCAM1 CD44 ICAM1
